potassium:chloride symporter activity
Arabidopsis thaliana, Gene Ontology annotations

Enables the transfer of a solute or solutes from one side of a membrane to the other according to the reaction: K+(out) + Cl-(out) = K+(in) + Cl-(in).

Identifier: GO:0015379
Parent terms: is a potassium ion transmembrane transporter activity; is a chloride:monoatomic cation symporter activity
Child terms with annotated genes: sodium:potassium:chloride symporter activity (1)
Aspect: molecular function
Evidence codes: IBA biological aspect of ancestor; IEA electronic annotation

Genes annotated directly (1):
- CCC1 (cation-chloride co-transporter 1): enables, IBA; IEA
